Organism: Homo sapiens
Source: ChEA3, Enrichr query co-occurrence library
Content: the 300 genes that most often appear with the factor in gene lists submitted for enrichment analysis

Co-occurring genes (299):
EGR1, FOS, DUSP12, FOSB, JUNB, ATF3, JUN, BHLHE40, ZFP36, NR4A2, BTG2, EGR2, NR4A3, CCN1, CDKN1A, GADD45B, KLF4, IER2, DUSP5, SGK1, DUSP6, EGR3, MAFF, IER3, DDIT4,
PPP1R15A, FOSL2, CCN2, RGS2, PTGS2, THBS1, CSRNP1, KLF6, PGAP3, SOCS3, NFKBIA, KLF2, HBEGF, MYC, RHOB, TRIB1, NOL3, HOOK2, GEM, DLEC1, PHLDA1, SIK1, SERPINE1, VEGFA, ERRFI1,
ID3, NFKBIZ, CEBPB, KLF10, JUND, TNFAIP3, ZFP36L1, ADAMTS1, ICAM1, ID2, NFIL3, GATD3, DUSP4, ID1, CEBPD, GADD45G, HSPB1, CXCL10, PXDN, PLK2, IRS2, TXNIP, TSC22D3, APOE, GDF15,
CXCL2, HMOX1, GADD45A, EMP1, DDR2, VIM, MT2A, PDK4, PTP4A3, CXXC1, KLF9, TINAGL1, BCL6, ADM, CCND1, AURKB, CLU, SDC4, SLC2A3, ITM2C, FN1, CNTN1, TIMP3, KDM6B, SLC38A1,
PLK3, CD9, CCL2, LGALS3, DUSP2, NDRG1, TNFRSF12A, PLAUR, CD44, LONP1, NCOA3, RGS16, CKB, IGFBP5, FOSL1, IRF1, GSN, SERPINB8, C3, AKAP12, INSIG1, PIM3, CITED2, DNAJB1, LGALS1,
CXCR4, TIPARP, IFITM3, PRNP, IER5, IFRD1, ETS2, IGFBP4, SPARC, HSPA5, CD74, SERPINE2, IL1B, BTG1, PDE4B, RASD1, CD83, PLPP3, COL1A1, VSIG2, TOB1, ANGPTL4, COLEC11, TGFBI, SLC2A1,
AHNAK, PFKFB3, PMEPA1, ANXA1, RGCC, SLC7A5, TGM2, MCL1, NR1D1, THBD, CCND2, LMNA, IL6, MGP, MRTFA, EPAS1, MAFB, TSC22D1, RND3, LDLR, SMIM29, HSPA1A, FABP5P1, LPL, LIF,
IGFBP3, SOCS2, DDIT3, NEDD9, CYP1B1, PLPPR3, INHBA, PMAIP1, LRIG1, UBC, TFRC, GLUL, SMAD7, SERTAD1, ZBTB16, SPRY1, TAGLN, CA2, CAV1, ANXA2, S100A4, TIMP1, MYADM, G0S2, ACTB,
S100A10, SPRY4, ATP1B1, SPRY2, S100A6, EPHA2, SLC25A25, ACTA2, GPX3, USP2, ZFP36L2, SLC38A2, TNC, HERPUD1, ENC1, TAMALIN, LCN2, SERPINH1, RGS1, HSPH1, PXMP2, FGFR1, GBP2, DCN, TUBB2A,
ARRDC3, NPPC, NUPR1, B2M, APOLD1, TGIF1, COL3A1, POLR2D, SELENOP, HMGCS1, BCL3, CRYAB, NAMPT, HSP90AA1, PDPK1, MEF2C, HSPA8, SLC25A21, CSTB, ENPP2, HECA, VCAN, TUBA4A, FKBP5, KRT18,
CD55, CD36, ABCA1, SOX4, AREG, COL4A1, SQSTM1, ITGA6, COL1A2, PLAT, FTH1, SLC7A11, GC, FASN, PKN1, MKI67, HOOK1, ARID5B, MCAM, ETV5, ARID5A, EDN1, IRF7, MCM2, LGALS3BP,
EDNRB, DPYSL2, MAP3K8, BAG3, COL4A2, COL6A1, NDRG2, TUBA1A, GJA1, VCAM1, CXCL1, NOCT, CD68, EGLN3, SERPINF1, ZC3H12A, IGFBP2, TUBB6, IFIT3, MIDN, CXCL12, CSRP1, ALDH1A1, HSPA1B

Transcription factor: NR4A1 (nuclear receptor subfamily 4 group A member 1)
